# Photoreceptor outer segment loss on macular OCT

Organism: Homo sapiens
Source: Human Phenotype Ontology gene annotations

Genes with this phenotype in their diseases (97):
- RBP3 (retinol binding protein 3): Retinitis pigmentosa (ORPHA:791, frequent)
- RPE65 (retinoid isomerohydrolase RPE65): Retinitis pigmentosa (ORPHA:791, frequent)
- SPATA7 (spermatogenesis associated 7): Retinitis pigmentosa (ORPHA:791, frequent)
- RP2 (RP2 activator of ARL3 GTPase): Retinitis pigmentosa (ORPHA:791, frequent)
- TULP1 (TUB like protein 1): Retinitis pigmentosa (ORPHA:791, frequent)
- ARL3 (ARF like GTPase 3): Retinitis pigmentosa (ORPHA:791, frequent)
- COQ8B (coenzyme Q8B): Retinitis pigmentosa (ORPHA:791, frequent)
- RLBP1 (retinaldehyde binding protein 1): Retinitis pigmentosa (ORPHA:791, frequent)
- PRPF8 (pre-mRNA processing factor 8): Retinitis pigmentosa (ORPHA:791, frequent)
- KIZ (kizuna centrosomal protein): Retinitis pigmentosa (ORPHA:791, frequent)
- RNU6-8 (RNA, U6 small nuclear 8): Retinitis pigmentosa (ORPHA:791, frequent)
- AHR (aryl hydrocarbon receptor): Retinitis pigmentosa (ORPHA:791, frequent)
- REEP6 (receptor accessory protein 6): Retinitis pigmentosa (ORPHA:791, frequent)
- SNRNP200 (small nuclear ribonucleoprotein U5 subunit 200): Retinitis pigmentosa (ORPHA:791, frequent)
- RNU6-1 (RNA, U6 small nuclear 1): Retinitis pigmentosa (ORPHA:791, frequent)
- TUB (TUB bipartite transcription factor): Retinitis pigmentosa (ORPHA:791, frequent)
- RDH12 (retinol dehydrogenase 12): Retinitis pigmentosa (ORPHA:791, frequent)
- AHI1 (Abelson helper integration site 1): Retinitis pigmentosa (ORPHA:791, frequent)
- CRX (cone-rod homeobox): Retinitis pigmentosa (ORPHA:791, frequent)
- CDHR1 (cadherin related family member 1): Retinitis pigmentosa (ORPHA:791, frequent)
- PRCD (photoreceptor disc component): Retinitis pigmentosa (ORPHA:791, frequent)
- RNU4-2 (RNA, U4 small nuclear 2): Retinitis pigmentosa (ORPHA:791, frequent)
- TOPORS (TOP1 binding arginine/serine rich protein, E3 ubiquitin ligase): Retinitis pigmentosa (ORPHA:791, frequent)
- KLHL7 (kelch like family member 7): Retinitis pigmentosa (ORPHA:791, frequent)
- TMEM216 (transmembrane protein 216): Retinitis pigmentosa (ORPHA:791, frequent)
- FSD1L (fibronectin type III and SPRY domain containing 1 like): Retinitis pigmentosa (ORPHA:791, frequent)
- ARL2BP (ARF like GTPase 2 binding protein): Retinitis pigmentosa (ORPHA:791, frequent)
- ROM1 (retinal outer segment membrane protein 1): Retinitis pigmentosa (ORPHA:791, frequent)
- PRPF4 (pre-mRNA splicing tri-snRNP complex factor PRPF4): Retinitis pigmentosa (ORPHA:791, frequent)
- AGBL5 (AGBL carboxypeptidase 5): Retinitis pigmentosa (ORPHA:791, frequent)
- KIAA1549 (KIAA1549): Retinitis pigmentosa (ORPHA:791, frequent)
- NRL (neural retina leucine zipper): Retinitis pigmentosa (ORPHA:791, frequent)
- BBS1 (Bardet-Biedl syndrome 1): Retinitis pigmentosa (ORPHA:791, frequent)
- IMPDH1 (inosine monophosphate dehydrogenase 1): Retinitis pigmentosa (ORPHA:791, frequent)
- PRPH2 (peripherin 2): Retinitis pigmentosa (ORPHA:791, frequent)
- PROM1 (prominin 1): Retinitis pigmentosa (ORPHA:791, frequent)
- IFT172 (intraflagellar transport 172): Retinitis pigmentosa (ORPHA:791, frequent)
- ARL6 (ARF like GTPase 6): Retinitis pigmentosa (ORPHA:791, frequent)
- HGSNAT (heparan-alpha-glucosaminide N-acetyltransferase): Retinitis pigmentosa (ORPHA:791, frequent)
- CFAP20 (cilia and flagella associated protein 20): Retinitis pigmentosa (ORPHA:791, frequent)
- FSCN2 (fascin actin-bundling protein 2, retinal): Retinitis pigmentosa (ORPHA:791, frequent)
- SCAPER (S-phase cyclin A associated protein in the ER): Retinitis pigmentosa (ORPHA:791, frequent)
- PDE6B (phosphodiesterase 6B): Retinitis pigmentosa (ORPHA:791, frequent)
- MAK (male germ cell associated kinase): Retinitis pigmentosa (ORPHA:791, frequent)
- SLC7A14 (solute carrier family 7 member 14): Retinitis pigmentosa (ORPHA:791, frequent)
- IMPG1 (interphotoreceptor matrix proteoglycan 1): Retinitis pigmentosa (ORPHA:791, frequent)
- LRAT (lecithin retinol acyltransferase): Retinitis pigmentosa (ORPHA:791, frequent)
- CNGB1 (cyclic nucleotide gated channel subunit beta 1): Retinitis pigmentosa (ORPHA:791, frequent)
- HKDC1 (hexokinase domain containing 1): Retinitis pigmentosa (ORPHA:791, frequent)
- NR2E3 (nuclear receptor subfamily 2 group E member 3): Retinitis pigmentosa (ORPHA:791, frequent)
- PRPF31 (pre-mRNA processing factor 31): Retinitis pigmentosa (ORPHA:791, frequent)
- SAG (S-antigen visual arrestin): Retinitis pigmentosa (ORPHA:791, frequent)
- TTC8 (tetratricopeptide repeat domain 8): Retinitis pigmentosa (ORPHA:791, frequent)
- NEK2 (NIMA related kinase 2): Retinitis pigmentosa (ORPHA:791, frequent)
- DHX38 (DEAH-box helicase 38): Retinitis pigmentosa (ORPHA:791, frequent)
- CLRN1 (clarin 1): Retinitis pigmentosa (ORPHA:791, frequent)
- PDE6G (phosphodiesterase 6G): Retinitis pigmentosa (ORPHA:791, frequent)
- ZNF408 (zinc finger protein 408): Retinitis pigmentosa (ORPHA:791, frequent)
- RP1 (RP1 axonemal microtubule associated): Retinitis pigmentosa (ORPHA:791, frequent)
- EYS (EGF-like photoreceptor maintenance factor): Retinitis pigmentosa (ORPHA:791, frequent)
- CRB1 (crumbs cell polarity complex component 1): Retinitis pigmentosa (ORPHA:791, frequent)
- SEMA4A (semaphorin 4A): Retinitis pigmentosa (ORPHA:791, frequent)
- SAXO6 (stabilizer of axonemal microtubules 6): Retinitis pigmentosa (ORPHA:791, frequent)
- PRPF6 (pre-mRNA processing factor 6): Retinitis pigmentosa (ORPHA:791, frequent)
- RNU6-9 (RNA, U6 small nuclear 9): Retinitis pigmentosa (ORPHA:791, frequent)
- CFAP418 (cilia and flagella associated protein 418): Retinitis pigmentosa (ORPHA:791, frequent)
- OFD1 (OFD1 centriole and centriolar satellite protein): Retinitis pigmentosa (ORPHA:791, frequent)
- USH2A (usherin): Retinitis pigmentosa (ORPHA:791, frequent)
- CC2D2A (coiled-coil and C2 domain containing 2A): Retinitis pigmentosa (ORPHA:791, frequent)
- RP1L1 (RP1 like 1): Retinitis pigmentosa (ORPHA:791, frequent)
- IMPG2 (interphotoreceptor matrix proteoglycan 2): Retinitis pigmentosa (ORPHA:791, frequent)
- RPGR (retinitis pigmentosa GTPase regulator): Retinitis pigmentosa (ORPHA:791, frequent)
- PCARE (photoreceptor cilium actin regulator): Retinitis pigmentosa (ORPHA:791, frequent)
- POMGNT1 (protein O-linked mannose N-acetylglucosaminyltransferase 1 (beta 1,2-)): Retinitis pigmentosa (ORPHA:791, frequent)
- MERTK (MER proto-oncogene, tyrosine kinase): Retinitis pigmentosa (ORPHA:791, frequent)
- BBS2 (Bardet-Biedl syndrome 2): Retinitis pigmentosa (ORPHA:791, frequent)
- BEST1 (bestrophin 1): Retinitis pigmentosa (ORPHA:791, frequent)
- RP9 (RP9 pre-mRNA splicing factor): Retinitis pigmentosa (ORPHA:791, frequent)
- RGR (retinal G protein coupled receptor): Retinitis pigmentosa (ORPHA:791, frequent)
- CA4 (carbonic anhydrase 4): Retinitis pigmentosa (ORPHA:791, frequent)
- IDH3A (isocitrate dehydrogenase (NAD(+)) 3 catalytic subunit alpha): Retinitis pigmentosa (ORPHA:791, frequent)
- ABCA4 (ATP binding cassette subfamily A member 4): Retinitis pigmentosa (ORPHA:791, frequent)
- PRPF3 (pre-mRNA processing factor 3): Retinitis pigmentosa (ORPHA:791, frequent)
- DHDDS (dehydrodolichyl diphosphate synthase subunit): Retinitis pigmentosa (ORPHA:791, frequent)
- ARHGEF18 (Rho/Rac guanine nucleotide exchange factor 18): Retinitis pigmentosa (ORPHA:791, frequent)
- RHO (rhodopsin): Retinitis pigmentosa (ORPHA:791, frequent)
- CERKL (CERK like autophagy regulator): Retinitis pigmentosa (ORPHA:791, frequent)
- IFT140 (intraflagellar transport 140): Retinitis pigmentosa (ORPHA:791, frequent)
- CNGA1 (cyclic nucleotide gated channel subunit alpha 1): Retinitis pigmentosa (ORPHA:791, frequent)
- PDE6A (phosphodiesterase 6A): Retinitis pigmentosa (ORPHA:791, frequent)
- IFT43 (intraflagellar transport 43): Retinitis pigmentosa (ORPHA:791, frequent)
- ZNF513 (zinc finger protein 513): Retinitis pigmentosa (ORPHA:791, frequent)
- FAM161A (FAM161 centrosomal protein A): Retinitis pigmentosa (ORPHA:791, frequent)
- IFT88 (intraflagellar transport 88): Retinitis pigmentosa (ORPHA:791, frequent)
- GUCA1B (guanylate cyclase activator 1B): Retinitis pigmentosa (ORPHA:791, frequent)
- RNU6-2 (RNA, U6 small nuclear 2): Retinitis pigmentosa (ORPHA:791, frequent)
- IDH3B (isocitrate dehydrogenase (NAD(+)) 3 non-catalytic subunit beta): Retinitis pigmentosa (ORPHA:791, frequent)

Identifier: HP:0030610
Parent terms: is a Abnormal retinal morphology on macular OCT
